# frontotemporal dementia and/or amyotrophic lateral sclerosis 7

Organism: Homo sapiens
Source: DISEASES (Jensen lab), knowledge channel; confidence from 1 to 5

A frontotemporal dementia and/or amyotrophic lateral sclerosis that has material basis in heterozygous mutation in CHMP2B on 3p11.2.

Genes annotated directly (1):
- CHMP2B (charged multivesicular body protein 2B): confidence 5, MedlinePlus

Identifier: DOID:0111227
Synonyms: ALS17; ALS17 (FORMERLY); amyotrophic lateral sclerosis 17; AMYOTROPHIC LATERAL SCLEROSIS 17 (FORMERLY); amyotrophic lateral sclerosis type 17; CHMP2B-RELATED
Parent terms: is a Frontotemporal Dementia and/or Amyotrophic Lateral Sclerosis
